# premeiotic DNA replication

Organism: Drosophila melanogaster
Source: Gene Ontology annotations
Aspect: biological process
Evidence codes: IMP mutant phenotype; NAS non-traceable author statement

The replication of DNA that precedes meiotic cell division.

Genes annotated directly (7):
- dap (dacapo): involved in, IMP PMID:19211840
- dpa (disc proliferation abnormal): involved in, NAS PMID:21378962
- Mcm2 (Minichromosome maintenance 2): involved in, NAS PMID:21378962
- Mcm3 (Minichromosome maintenance 3): involved in, NAS PMID:21378962
- Mcm5 (Minichromosome maintenance 5): involved in, NAS PMID:21378962
- Mcm6 (Minichromosome maintenance 6): involved in, NAS PMID:21378962
- Mcm7 (Minichromosome maintenance 7): involved in, NAS PMID:21378962

Complexes and other annotated entities (1):
- MCM complex: involved in, NAS PMID:21378962

Identifier: GO:0006279
Synonyms: DNA replication involved in S phase involved in meiotic cell cycle; DNA replication involved in S-phase involved in meiotic cell cycle; meiotic cell cycle DNA replication; meiotic nuclear cell cycle DNA replication; nuclear cell cycle DNA replication involved in meiotic cell cycle
Parent terms: is a nuclear DNA replication; is a meiotic cell cycle process
